ZNF708 (zinc finger protein 708)
Homo sapiens, ChEA3, Enrichr query co-occurrence library

Content: the 300 genes that most often appear with the factor in gene lists submitted for enrichment analysis

Co-occurring genes (298):
ZNF493, ZNF431, ZNF91, ZNF107, ZNF92, NCOA3, ZNF253, ZNF254, ZNF43, LCOR, ZNF100, ZNF273, ZNF680, EGR1, ZNF675, ZNF429, ZNF430, FEM1C, ZNF714, ZNF138, ZNF117, ZNF681, ZNF678, ZNF85, HOOK1,
ZNF738, ZNF626, ZNF93, ZNF83, ZNF506, CHD9, MDM4, CHD6, ZNF737, PTBP2, HNRNPU, ARRDC3, ZNF267, FAM117B, POLR1G, ZNF33A, TXNIP, ZNF260, POLR1B, ZNF486, ZNF682, ZNF566, NFAT5, ZNF302, ZNF160,
BCLAF1, TET1, PHF3, CDK6, KLHL24, BAZ2B, ZNF195, KLF12, NBEA, LRIG1, PDPK1, PCMTD1, N4BP2, PHIP, SAMD9, ZNF101, ZNF611, DDX17, ZNF518A, EFNA2, ITGB8, ZNF320, FNBP1L, PXDN, ZNF264,
HHAT, SGK1, ZNF529, ZNF28, ZNF292, FZD9, ZNF136, INSL6, MIER3, TMT1A, TFAM, CTDSP2, ANKRD12, ZNF638, ATRX, BRWD1, PTPN18, MAP3K1, ZNF780B, SLC39A10, AURKB, ABLIM1, HOOK3, ZFP14, RICTOR,
ZNF14, EEA1, RESF1, ZNF37A, ZNF644, ATM, MBTD1, ARHGAP42, ZNF721, ZNF765, ZNF850, FOXN2, SESN3, ZNF480, ZNF440, THBS1, DNA2, ZNF184, H2BC5, SGK3, UBN2, ZNF616, WSB1, G2E3, KIF21A,
LPP, SENP7, MBNL1, SATB1, DMXL1, PIGU, JMJD1C, ZNF84, MDM2, TCF7L2, ZNF567, NFIA, LUC7L3, IL6ST, TNRC6B, ZNF701, ZNF829, ZNF441, ZNF845, ZBTB44, COLEC11, FRYL, PIK3R1, ZNF813, RIGI,
MAN2A1, ZEB1, ZNF141, BMPR2, PDE7A, DBT, NFIB, ZBTB20, PRNP, PRP4K, EMB, CCNT2, PRKACB, SMARCAD1, MATR3, GDF15, DST, STAG2, TAOK1, BHLHE40, ZNF121, KPNA5, SECISBP2L, YOD1, PNISR,
ATP8A1, NUFIP2, ARID4A, SMIM29, RSRP1, HYCC2, SMG1, ZNF33B, ZNF551, DDR2, RSBN1, BRCA2, TMEM167A, KAT6B, ZDHHC20, CEMIP2, ZNF468, ZNF146, PAICS, HECA, ETNK1, PIK3C2A, SIRT1, LYRM7, TRPS1,
CHD1, USP53, ZBTB10, REST, PKN1, B3GNT2, ZNF776, SCAI, ACER3, USP47, DLEC1, ABCB1, ESCO1, UBR3, ZMAT3, KBTBD8, MLF2, FGFR1, CEP97, TP53INP1, AKT3, PPP1R15B, CENPCP1, BIRC3, VPS13C,
REV3L, DDIT4, ANKRD36, SOCS6, BBX, ARHGAP12, ZNF420, KMT2C, TIA1, MAT2A, FAM169A, RB1CC1, PPIG, USP8, ELF2, TTC14, LRP6, MON2, ARHGAP5, ZNF180, ZKSCAN1, BTG2, ZC3H6, TET2, PGM2L1,
RAPGEF6, SREK1, INTS6, ZNF766, ETAA1, AHR, ZNF780A, ZNF700, ZNF793, ZNF345, ENAH, EXOSC2, CHEK2, TMEM106B, ZFP30, MRE11, CD2AP, SMCHD1, ZNF426, PAG1, SNX16, SAMD9L, NKTR, GCC2, CEP85L,
ZNF507, NR3C1, ZMYM2, GLS2, PLXDC2, CENPE, RBAK, SUZ12, VPS13A, KANSL1L, ZNF124, CYP20A1, MGAT4A, ZBTB41, CTDSPL2, SRSF10, MAP4K5, ZFHX3, XIAP, JMY, UBXN7, PMAIP1, TASOR
